Transcription factor: ZNF592 (zinc finger protein 592)
Species: Homo sapiens
Database: ChEA3 tissue library, adipose
Content: genes co-expressed with the factor in samples of this tissue

Co-expressed genes (300):
SMARCC2, GSE1, BAZ2A, WNK1, TNS1, GAB2, KDM3B, NUP214, SIK2, CREBBP, TMEM63A, PTPRF, ZNF142, HECTD4, SPEN, PIK3C2B, ZNF366, SRRM2, GPATCH8, KANSL1, NPIPB4, FYCO1, TACC2, WASF2, ATXN1L,
FRMD4A, SZT2, PLXNA4, PHLDB1, ARHGAP31, ATP9A, MAP4, PRRC2B, BICRAL, PCDH1, PHF2, EP300, CDC42BPB, STAG3, PPP1R12B, SYNE3, GARRE1, SP1, STARD9, DNHD1, SNRNP200, NCOA1, SIN3A, SHROOM4, ZHX2,
MYO1C, SRCAP, KANSL3, CFLAR, PDZD2, CBL, BCL2, KIAA1671, MTMR3, FAM193A, SMARCA2, ADD1, IQSEC1, RAPGEF1, TRPV1, RALGAPA2, MAGI1, TLN2, PALM2AKAP2, PPP1R13B, HIP1, GATAD2B, TLN1, ERICH1, MAST4,
KMT2D, ARHGEF11, TNRC6A, KALRN, PARD3B, ZNF704, ARID1B, PTPRM, KDM2A, TNS2, AFF1, UBAP1L, WIPF2, MED12, HIPK2, DMD, ITSN1, KMT2E, DAAM2, TENT4A, TAF8, ZNF471, ARHGAP17, MAML3, EBF1,
CCDC88C, RERE, CARINH, PTPRS, TSHZ2, DIDO1, MICAL3, LARP1, RREB1, SNX1, ARHGEF7, GABRE, BCAS3, PCDHB13, MYORG, KMT2C, ADCYAP1R1, SFSWAP, SETD5, EP400P1, EPAS1, ATXN2, ZMIZ1, FAM120B, C2CD2,
DNAAF9, UVSSA, RBMS2, SF3A1, MPRIP, AKNA, MRTFB, ITPKB, ANO2, DCAF5, KMT2A, ZZEF1, MTCL2, NOTCH1, FGD5, POM121, NUMA1, CTIF, POGZ, UTRN, ASH1L, NOL4L, TOB2, SYNE2, AFF3,
MAPT, MYCBP2, CACHD1, SETD1B, HTT, PLEKHM3, NCOA6, STAG3L5P, PCNT, AR, TRAK1, PKD1L2, PRPF8, RBPMS, SYNRG, MAN2A2, TCF7L2, WASH5P, MEF2D, RBM28, MPV17L, ECE1, SECISBP2, ESYT1, ATF7IP,
NFIA, KAT6B, VWF, TNRC6C, SOX5, PRDM2, KIF16B, APBB2, KIF13A, PHLPP1, SHE, MAVS, HERC1, PER3, SORBS1, TFDP2, MDM4, ADGRL1, RP11-274B21.1, ATF7, AHNAK, YLPM1, NSD3, DYNC2I1, TRARG1,
MTSS1, FRY, MYH14, PFKFB3, ARID1A, CTNND1, KIF13B, ZNF609, CDC42BPA, SRRM1, GRK3, ZNF318, SP2, ENOSF1, STAG3L3, EPB41L2, KLHL36, KIAA1217, NFIC, ZBTB16, VPS13D, KIF1B, TPPP, HSPG2, TRIM66,
GIT2, NFX1, AP000347.2, MAML1, NHSL2, KCNC4, THSD7B, TJP1, CH17-472G23.4, CDH23, ABLIM1, VPS39, DENND11, ARRB1, PTPN3, ZNF532, EIF4EBP2, CEP68, PHACTR4, DDX3P1, STXBP1, SPTBN1, ATP2B4, SLIT3, SPDYE16,
PHKA2, JMJD7-PLA2G4B, TPCN2, OSBPL2, PLEKHM1P1, KAT6A, MARF1, ARNT, TMEM132C, MLLT6, SCAND2P, NBPF19, NFIB, GTF2I, SASH1, PEAK1, CRYBG3, LPP, EEF2K, SYNPO, DIP2C, PHYKPL, GON4L, POM121C, TTC34,
NFAT5, L3MBTL1, DCHS1, EHMT1, ASPNAT, SMG1, NFIX, ABCA3, SNX33, RUNX1T1, EP400, ERC1, FGF13, RBM33, SON, USP36, ESR2, CLCN6, ERVW-1, NRDE2, USF3, ARHGAP21, ACACB, UVRAG, B4GALNT2
